# STXBP1

Organism: Homo sapiens
Source: miEAA, NPInter mature

microRNAs (63):
hsa-miR-4307, hsa-miR-338-3p, hsa-miR-517c-3p, hsa-miR-412-3p, hsa-miR-1265, hsa-miR-591, hsa-miR-30d-3p, hsa-miR-517-5p, hsa-miR-455-3p, hsa-miR-3186-3p, hsa-miR-21-3p, hsa-miR-197-3p, hsa-miR-3159, hsa-miR-3156-5p, hsa-miR-590-3p, hsa-miR-587, hsa-miR-558, hsa-miR-148b-3p, hsa-miR-1202, hsa-miR-138-2-3p, hsa-miR-148a-3p, hsa-miR-4297, hsa-miR-25-3p, hsa-miR-29a-3p, hsa-miR-526b-3p,
hsa-miR-610, hsa-miR-139-3p, hsa-miR-3123, hsa-miR-3175, hsa-miR-924, hsa-miR-22-3p, hsa-miR-452-3p, hsa-miR-212-3p, hsa-miR-20a-3p, hsa-miR-33b-3p, hsa-miR-765, hsa-miR-92a-1-5p, hsa-miR-3166, hsa-miR-367-3p, hsa-miR-3163, hsa-miR-624-3p, hsa-miR-223-3p, hsa-miR-4328, hsa-miR-1185-5p, hsa-miR-491-3p, hsa-miR-574-3p, hsa-miR-627-5p, hsa-miR-378a-5p, hsa-miR-3136-5p, hsa-miR-363-3p,
hsa-miR-942-5p, hsa-miR-132-3p, hsa-miR-15b-5p, hsa-miR-4302, hsa-miR-32-3p, hsa-miR-520c-3p, hsa-miR-198, hsa-miR-92b-3p, hsa-miR-1915-3p, hsa-miR-205-3p, hsa-miR-93-3p, hsa-miR-378a-3p, hsa-miR-3171
